microRNA set: regulation of cellular component organization
Species: Mus musculus
Database: miEAA, miRPathDB GO Biological process mature

microRNAs (7):
- mmu-miR-1932
- mmu-miR-1948-3p
- mmu-miR-450a-5p
- mmu-miR-2861
- mmu-miR-369-5p
- mmu-miR-126a-5p
- mmu-miR-27a-5p
